Organism: Homo sapiens
Source: miEAA, NPInter mature

microRNAs (94):
hsa-miR-520f-3p, hsa-miR-181d-5p, hsa-miR-1283, hsa-miR-302e, hsa-miR-16-1-3p, hsa-miR-148a-3p, hsa-miR-130a-3p, hsa-miR-200b-5p, hsa-miR-148b-3p, hsa-miR-496, hsa-miR-152-3p, hsa-miR-34b-3p, hsa-miR-5688, hsa-miR-587, hsa-miR-548a-5p, hsa-miR-512-3p, hsa-miR-200b-3p, hsa-miR-3115, hsa-miR-4272, hsa-miR-144-3p, hsa-miR-567, hsa-miR-200c-3p, hsa-miR-19b-1-5p, hsa-miR-187-3p, hsa-miR-302a-3p,
hsa-miR-1250-5p, hsa-miR-4273, hsa-miR-511-5p, hsa-miR-195-3p, hsa-miR-582-3p, hsa-miR-101-3p, hsa-miR-1825, hsa-miR-130b-3p, hsa-miR-126-3p, hsa-miR-221-3p, hsa-miR-382-3p, hsa-miR-302c-3p, hsa-miR-3666, hsa-miR-630, hsa-miR-373-3p, hsa-miR-181a-3p, hsa-miR-376a-3p, hsa-miR-302d-3p, hsa-miR-297, hsa-miR-454-3p, hsa-miR-942-5p, hsa-miR-411-3p, hsa-miR-4289, hsa-miR-4262, hsa-miR-376c-3p,
hsa-miR-33b-3p, hsa-miR-181c-3p, hsa-miR-2054, hsa-miR-495-3p, hsa-miR-301a-3p, hsa-miR-372-3p, hsa-miR-497-3p, hsa-miR-548v, hsa-miR-181b-5p, hsa-miR-369-3p, hsa-miR-376b-3p, hsa-miR-4295, hsa-miR-33a-3p, hsa-miR-2117, hsa-miR-340-5p, hsa-miR-3149, hsa-miR-499a-3p, hsa-miR-520c-3p, hsa-miR-1279, hsa-miR-491-3p, hsa-miR-520d-3p, hsa-miR-379-3p, hsa-miR-26a-1-3p, hsa-miR-520b-3p, hsa-miR-513b-5p,
hsa-miR-664a-3p, hsa-miR-142-3p, hsa-miR-3148, hsa-miR-302b-3p, hsa-miR-371a-3p, hsa-miR-338-3p, hsa-miR-301b-3p, hsa-miR-548i, hsa-miR-26a-2-3p, hsa-miR-520a-3p, hsa-miR-655-3p, hsa-miR-4276, hsa-miR-16-2-3p, hsa-miR-520e-3p, hsa-miR-376a-5p, hsa-miR-769-3p, hsa-miR-429, hsa-miR-222-3p, hsa-miR-342-3p

microRNA set: TMEM165
